microRNA set: cellular response to raffinose (GO:0097403)
Species: Homo sapiens
Database: miEAA, GO Annotations indirect mature

microRNAs (98):
hsa-miR-6734-3p, hsa-miR-5582-3p, hsa-let-7a-5p, hsa-miR-548an, hsa-miR-128-3p, hsa-miR-376a-5p, hsa-miR-3910, hsa-miR-3977, hsa-miR-30d-3p, hsa-miR-30d-5p, hsa-miR-548f-3p, hsa-miR-30c-5p, hsa-miR-4768-5p, hsa-miR-6785-5p, hsa-miR-216a-3p, hsa-miR-149-3p, hsa-miR-624-3p, hsa-miR-6832-3p, hsa-miR-3074-5p, hsa-miR-4739, hsa-miR-4685-5p, hsa-miR-124-3p, hsa-miR-5692c, hsa-miR-4441, hsa-miR-4756-5p,
hsa-miR-208b-5p, hsa-miR-3686, hsa-miR-27b-3p, hsa-miR-6754-5p, hsa-miR-8061, hsa-miR-4297, hsa-miR-656-3p, hsa-miR-3140-3p, hsa-miR-98-5p, hsa-miR-548az-3p, hsa-miR-103a-2-5p, hsa-miR-4720-3p, hsa-miR-27a-3p, hsa-miR-7113-5p, hsa-miR-3681-3p, hsa-miR-4753-3p, hsa-miR-193b-5p, hsa-miR-506-3p, hsa-miR-6868-3p, hsa-miR-5692b, hsa-miR-4728-5p, hsa-miR-7852-3p, hsa-miR-6883-5p, hsa-miR-548at-5p, hsa-miR-4504,
hsa-miR-182-5p, hsa-miR-6833-3p, hsa-miR-382-5p, hsa-miR-581, hsa-miR-183-5p, hsa-miR-423-5p, hsa-miR-4270, hsa-miR-5190, hsa-miR-8070, hsa-miR-3667-3p, hsa-miR-4709-3p, hsa-miR-30e-5p, hsa-miR-96-5p, hsa-miR-30b-5p, hsa-miR-1321, hsa-miR-3944-5p, hsa-miR-208a-5p, hsa-miR-3185, hsa-miR-181d-5p, hsa-miR-181a-5p, hsa-miR-1277-5p, hsa-miR-6732-5p, hsa-miR-3614-3p, hsa-miR-6837-5p, hsa-miR-548e-3p,
hsa-miR-30a-5p, hsa-miR-100-3p, hsa-miR-548ar-3p, hsa-miR-4760-5p, hsa-miR-30a-3p, hsa-miR-6809-3p, hsa-miR-6083, hsa-miR-335-3p, hsa-miR-548av-3p, hsa-miR-1271-5p, hsa-miR-6499-3p, hsa-miR-548a-3p, hsa-miR-6507-5p, hsa-miR-3148, hsa-miR-181c-5p, hsa-miR-498-5p, hsa-miR-548g-3p, hsa-miR-30e-3p, hsa-miR-495-5p, hsa-miR-3182, hsa-miR-181b-5p, hsa-miR-5581-5p, hsa-miR-3157-5p
